Set: mmu-miR-1946a
Species: Mus musculus
Database: Enrichr library miRTarBase 2017
Set type: experimentally supported targets of a microRNA
Resource: http://mirtarbase.mbc.nctu.edu.tw/

Genes (38):
TNFRSF10A, Trim36, Cbln3, Cybrd1, Ranbp3l, Ercc6, Fbxo43, Slc28a3, Smco1, Sema4b, Trim27, Zfp830, Ddhd2, Nosip, Pik3c2a, B4galnt2, Mga, Cdnf, Mapre1, Rpl7l1, Zbtb44, Rab11b, Il17ra, Wipf2, Mtcl2,
Thap2, Poglut3, Sfxn2, Dnase2a, Bach2, Gnl3l, Pfas, C8ORF44-SGK3, Mdc1, Ift56, Cnnm3, Mrpl43, SLC35E2B
